Disease: pilocytic astrocytoma
Species: Rattus norvegicus
Database: Rat Genome Database disease ontology annotations
Description: A childhood low-grade glioma that is characterized by cells that look like fibers when viewed under a microscope and is located in the brain.
Identifier: DOID:4851
Synonyms: grade I astrocytic tumor; piloid astrocytoma
Parent terms: is a childhood low-grade glioma; is a malignant astrocytoma
Child terms with annotated genes: pilomyxoid astrocytoma (2); childhood pilocytic astrocytoma (1)
Evidence codes: ISO sequence orthology

Genes annotated directly (19):
- Map2k1 (mitogen activated protein kinase kinase 1): ISO from ClinVar PMID:23583981
- Setd2 (SET domain containing 2, histone lysine methyltransferase): ISO from ClinVar PMID:23417712
- Braf (B-Raf proto-oncogene, serine/threonine kinase): ISO from ClinVar PMID:16501605
- Rad54l (RAD54 like): ISO from ClinVar PMID:25741868
- Eif1ax (eukaryotic translation initiation factor 1A, X-linked): ISO from ClinVar PMID:23793026
- Dnmt3a (DNA methyltransferase 3 alpha): ISO from ClinVar PMID:23849776
- Cbl (Cbl proto-oncogene): ISO from ClinVar PMID:19571318
- Kras (KRAS proto-oncogene, GTPase): ISO from ClinVar PMID:15696205
- Flcn (folliculin): ISO from ClinVar PMID:15852235
- Fgfr1 (Fibroblast growth factor receptor 1): ISO from ClinVar PMID:10918587
- Palb2 (partner and localizer of BRCA2): ISO from ClinVar PMID:25741868
- Pik3ca (phosphatidylinositol-4,5-bisphosphate 3-kinase, catalytic subunit alpha): ISO from ClinVar PMID:20569675
- Sdha (succinate dehydrogenase complex flavoprotein subunit A): ISO from ClinVar PMID:20484225
- Raf1 (Raf-1 proto-oncogene, serine/threonine kinase): ISO from ClinVar PMID:27273450
- Tp53 (tumor protein p53): ISO from ClinVar PMID:27759562
- Crebbp (CREB binding lysine acetyltransferase): ISO from ClinVar PMID:27993330
- Ptpn11 (protein tyrosine phosphatase, non-receptor type 11): ISO from ClinVar PMID:11704759
- Nf1 (neurofibromin 1): ISO from ClinVar PMID:10712197
- Rad52 (RAD52 DNA repair protein): ISO from ClinVar PMID:25741868

Further genes annotated to more specific terms (1):
- Mapk1 (mitogen activated protein kinase 1)
